Organism: Homo sapiens
Source: miEAA, miRBase Seed family mature

microRNAs (1):
- hsa-miR-10a-3p

microRNA set: AAAUUCG
